microRNA set: GGAAAUG
Species: Homo sapiens
Database: miEAA, miRBase Seed family mature

microRNAs (1):
- hsa-miR-5093
